# dynactin complex

Organism: Xenopus laevis
Source: Gene Ontology annotations
Aspect: cellular component
Evidence codes: IEA electronic annotation

A 20S multiprotein assembly of total mass about 1.2 MDa that activates dynein-based activity in vivo. A large structural component of the complex is an actin-like 40 nm filament composed of actin-related protein, to which other components attach.

Genes annotated directly: part of, IEA (7):
- dctn2.L (dynactin subunit 2 L homeolog)
- dctn2.S (dynactin subunit 2 S homeolog)
- dctn3.L (dynactin subunit 3 L homeolog)
- dctn3.S (dynactin subunit 3 S homeolog)
- dctn4.L (dynactin subunit 4 L homeolog)
- dctn4.S (dynactin subunit 4 S homeolog)
- dctn6.L (dynactin subunit 6 L homeolog)

Identifier: GO:0005869
Parent terms: is a microtubule associated complex; part of actin cytoskeleton
